# phosphatidylethanolamine flippase activity

Organism: Rattus norvegicus
Source: Gene Ontology annotations
Aspect: molecular function
Evidence codes: IEA electronic annotation; ISO sequence orthology

Catalysis of the movement of phosphatidylethanolamine from the exoplasmic to the cytosolic leaflet of a membrane, using energy from the hydrolysis of ATP.

Genes annotated directly (5):
- Atp11a (ATPase phospholipid transporting 11A): enables, IEA; ISO
- Abcb1a (ATP binding cassette subfamily B member 1A): enables, ISO
- Abca4 (ATP binding cassette subfamily A member 4): enables, ISO
- Atp8b5 (ATPase, class I, type 8B, member 5): enables, IEA; ISO
- Atp11c (ATPase phospholipid transporting 11C): enables, ISO

Identifier: GO:0090555
Synonyms: phosphatidylethanolamine flippase activity (exoplasmic to cytosolic leaflet)
Parent terms: is a glycerophospholipid flippase activity
